# response to glucoside

Organism: Mus musculus
Source: Gene Ontology annotations
Aspect: biological process
Evidence codes: IEA electronic annotation

Any process that results in a change in state or activity of a cell or an organism (in terms of movement, secretion, enzyme production, gene expression, etc.) as a result of a glucoside stimulus.

Genes annotated directly (1):
- Rad51 (RAD51 recombinase): involved in, IEA

Further genes annotated to more specific terms (1):
- Nfkb1 (nuclear factor of kappa light polypeptide gene enhancer in B cells 1, p105)

Identifier: GO:1904631
Synonyms: response to glucosides
Parent terms: is a response to glycoside
Child terms with annotated genes: cellular response to glucoside (1)
